Organism: Homo sapiens
Source: miEAA, MNDR precursor

microRNAs (543):
hsa-mir-941-1, hsa-mir-602, hsa-mir-1266, hsa-mir-874, hsa-mir-374b, hsa-mir-501, hsa-mir-2861, hsa-mir-635, hsa-mir-302f, hsa-let-7d, hsa-mir-151a, hsa-mir-518b, hsa-mir-210, hsa-mir-22, hsa-mir-181b-1, hsa-mir-483, hsa-mir-188, hsa-mir-636, hsa-mir-708, hsa-mir-26b, hsa-mir-26a-2, hsa-mir-487b, hsa-mir-128-1, hsa-mir-519c, hsa-mir-205,
hsa-mir-513b, hsa-mir-107, hsa-mir-410, hsa-mir-378h, hsa-mir-181a-2, hsa-mir-922, hsa-mir-1302-7, hsa-mir-513a-2, hsa-mir-3179-3, hsa-mir-105-1, hsa-mir-302a, hsa-mir-539, hsa-mir-141, hsa-mir-409, hsa-mir-505, hsa-mir-372, hsa-mir-502, hsa-mir-200a, hsa-mir-150, hsa-mir-194-1, hsa-let-7a-1, hsa-mir-510, hsa-mir-3130-2, hsa-mir-1246, hsa-mir-650,
hsa-mir-1256, hsa-mir-599, hsa-mir-184, hsa-mir-548a-3, hsa-mir-202, hsa-mir-197, hsa-mir-1202, hsa-mir-378b, hsa-mir-16-1, hsa-mir-944, hsa-mir-514a-2, hsa-mir-1233-2, hsa-mir-509-2, hsa-mir-760, hsa-mir-345, hsa-mir-519b, hsa-mir-550a-2, hsa-mir-198, hsa-mir-320e, hsa-mir-659, hsa-mir-1247, hsa-mir-300, hsa-mir-455, hsa-mir-30a, hsa-mir-361,
hsa-mir-139, hsa-mir-516b-1, hsa-mir-376b, hsa-mir-873, hsa-mir-208a, hsa-mir-611, hsa-mir-484, hsa-mir-30c-1, hsa-mir-346, hsa-mir-744, hsa-mir-204, hsa-mir-765, hsa-mir-642b, hsa-mir-95, hsa-mir-498, hsa-mir-27a, hsa-mir-511, hsa-mir-218-2, hsa-mir-24-1, hsa-mir-527, hsa-mir-374a, hsa-mir-449b, hsa-mir-320b-2, hsa-mir-519d, hsa-mir-142,
hsa-mir-34a, hsa-mir-938, hsa-mir-421, hsa-mir-3196, hsa-mir-545, hsa-mir-199a-1, hsa-mir-1302-3, hsa-mir-128-2, hsa-mir-99a, hsa-mir-323a, hsa-mir-509-3, hsa-mir-1258, hsa-mir-598, hsa-mir-15b, hsa-mir-98, hsa-mir-519a-2, hsa-mir-544b, hsa-mir-514a-3, hsa-mir-515-1, hsa-mir-627, hsa-mir-1469, hsa-mir-574, hsa-mir-495, hsa-mir-516b-2, hsa-mir-302e,
hsa-mir-378f, hsa-mir-302b, hsa-let-7a-2, hsa-mir-1303, hsa-mir-181c, hsa-mir-515-2, hsa-mir-657, hsa-mir-382, hsa-mir-1234, hsa-mir-605, hsa-mir-144, hsa-mir-767, hsa-mir-520b, hsa-mir-491, hsa-mir-450b, hsa-mir-137, hsa-mir-212, hsa-mir-557, hsa-mir-625, hsa-mir-610, hsa-mir-513a-1, hsa-mir-151b, hsa-mir-33a, hsa-mir-548a-1, hsa-mir-1227,
hsa-mir-497, hsa-mir-572, hsa-mir-10a, hsa-mir-325, hsa-mir-1228, hsa-mir-199b, hsa-mir-614, hsa-mir-518a-2, hsa-mir-147a, hsa-mir-423, hsa-mir-596, hsa-mir-320d-2, hsa-mir-92a-2, hsa-mir-584, hsa-mir-369, hsa-mir-500b, hsa-mir-1827, hsa-mir-3186, hsa-mir-20b, hsa-mir-885, hsa-mir-26a-1, hsa-mir-143, hsa-mir-363, hsa-mir-138-1, hsa-mir-675,
hsa-mir-29b-1, hsa-mir-324, hsa-mir-362, hsa-mir-147b, hsa-mir-1302-5, hsa-mir-513c, hsa-mir-378d-2, hsa-mir-668, hsa-mir-621, hsa-mir-190b, hsa-mir-1245a, hsa-mir-514a-1, hsa-mir-411, hsa-mir-1301, hsa-mir-135a-1, hsa-mir-320c-1, hsa-mir-377, hsa-mir-4306, hsa-mir-582, hsa-mir-452, hsa-mir-135b, hsa-mir-129-1, hsa-mir-196b, hsa-mir-603, hsa-mir-583,
hsa-mir-499b, hsa-mir-133a-2, hsa-mir-200c, hsa-mir-601, hsa-mir-9-3, hsa-mir-548c, hsa-mir-149, hsa-mir-622, hsa-mir-101-1, hsa-mir-519a-1, hsa-mir-296, hsa-mir-19a, hsa-mir-663b, hsa-mir-595, hsa-mir-23b, hsa-mir-191, hsa-mir-378i, hsa-mir-376a-1, hsa-mir-103a-1, hsa-mir-320a, hsa-mir-17, hsa-mir-646, hsa-mir-18b, hsa-mir-24-2, hsa-mir-9-1,
hsa-mir-297, hsa-mir-551a, hsa-mir-19b-1, hsa-mir-451a, hsa-mir-216a, hsa-mir-490, hsa-mir-135a-2, hsa-mir-1271, hsa-mir-223, hsa-mir-429, hsa-mir-18a, hsa-mir-182, hsa-mir-126, hsa-mir-941-4, hsa-mir-10b, hsa-mir-217, hsa-mir-125a, hsa-mir-140, hsa-mir-592, hsa-mir-331, hsa-mir-518e, hsa-mir-376a-2, hsa-mir-548b, hsa-mir-520f, hsa-mir-648,
hsa-mir-637, hsa-mir-1207, hsa-mir-520h, hsa-mir-25, hsa-mir-550a-1, hsa-mir-192, hsa-mir-30b, hsa-mir-338, hsa-mir-591, hsa-mir-199a-2, hsa-mir-181a-1, hsa-mir-1179, hsa-mir-1302-8, hsa-mir-299, hsa-mir-365a, hsa-mir-933, hsa-mir-21, hsa-mir-218-1, hsa-mir-365b, hsa-mir-454, hsa-mir-1231, hsa-mir-575, hsa-mir-211, hsa-mir-1293, hsa-mir-92b,
hsa-mir-942, hsa-mir-124-1, hsa-mir-20a, hsa-mir-1181, hsa-mir-381, hsa-mir-130a, hsa-mir-99b, hsa-mir-383, hsa-mir-564, hsa-mir-1249, hsa-mir-532, hsa-mir-451b, hsa-mir-93, hsa-mir-30c-2, hsa-mir-138-2, hsa-mir-492, hsa-mir-224, hsa-mir-153-2, hsa-mir-103b-1, hsa-mir-507, hsa-mir-521-2, hsa-mir-23a, hsa-mir-1273c, hsa-mir-146b, hsa-mir-525,
hsa-mir-503, hsa-mir-1323, hsa-mir-600, hsa-mir-3163, hsa-mir-500a, hsa-mir-28, hsa-mir-718, hsa-mir-153-1, hsa-mir-518c, hsa-mir-624, hsa-mir-1285-2, hsa-mir-27b, hsa-mir-425, hsa-mir-122, hsa-mir-769, hsa-mir-127, hsa-mir-106b, hsa-mir-125b-2, hsa-mir-134, hsa-let-7c, hsa-mir-1260a, hsa-mir-544a, hsa-mir-106a, hsa-mir-194-2, hsa-mir-186,
hsa-mir-1-1, hsa-mir-422a, hsa-mir-1322, hsa-mir-570, hsa-mir-370, hsa-mir-375, hsa-mir-517a, hsa-mir-208b, hsa-mir-608, hsa-mir-32, hsa-mir-520e, hsa-mir-432, hsa-mir-302d, hsa-mir-548d-2, hsa-mir-630, hsa-mir-548a-2, hsa-let-7i, hsa-mir-301b, hsa-mir-450a-1, hsa-mir-148a, hsa-mir-337, hsa-mir-542, hsa-mir-3179-1, hsa-mir-448, hsa-mir-190a,
hsa-mir-133b, hsa-mir-512-2, hsa-mir-577, hsa-mir-548d-1, hsa-mir-431, hsa-mir-3130-1, hsa-mir-526a-1, hsa-mir-329-1, hsa-mir-2355, hsa-mir-1285-1, hsa-mir-7-2, hsa-mir-200b, hsa-mir-187, hsa-mir-615, hsa-mir-612, hsa-mir-520a, hsa-mir-561, hsa-mir-130b, hsa-mir-1224, hsa-mir-3179-2, hsa-mir-655, hsa-mir-378e, hsa-mir-193a, hsa-mir-520g, hsa-mir-1287,
hsa-mir-1302-2, hsa-mir-183, hsa-mir-487a, hsa-mir-512-1, hsa-mir-2110, hsa-mir-34b, hsa-mir-378c, hsa-mir-711, hsa-mir-593, hsa-mir-1909, hsa-mir-652, hsa-mir-660, hsa-mir-181b-2, hsa-mir-1299, hsa-mir-589, hsa-mir-617, hsa-let-7g, hsa-mir-92a-1, hsa-mir-196a-1, hsa-mir-640, hsa-mir-433, hsa-mir-185, hsa-mir-342, hsa-mir-340, hsa-mir-330,
hsa-mir-489, hsa-mir-222, hsa-mir-671, hsa-mir-373, hsa-mir-567, hsa-mir-1302-6, hsa-mir-1471, hsa-mir-449c, hsa-mir-152, hsa-mir-129-2, hsa-mir-31, hsa-mir-320c-2, hsa-mir-616, hsa-mir-1233-1, hsa-mir-301a, hsa-mir-19b-2, hsa-mir-1296, hsa-mir-335, hsa-mir-526a-2, hsa-mir-662, hsa-mir-133a-1, hsa-let-7b, hsa-mir-148b, hsa-mir-132, hsa-mir-3940,
hsa-mir-1275, hsa-mir-7-1, hsa-mir-29b-2, hsa-mir-654, hsa-mir-145, hsa-let-7a-3, hsa-mir-628, hsa-mir-1236, hsa-mir-517c, hsa-mir-105-2, hsa-mir-516a-2, hsa-mir-1183, hsa-mir-493, hsa-mir-320b-1, hsa-mir-632, hsa-mir-29a, hsa-mir-518f, hsa-mir-4257, hsa-mir-379, hsa-mir-302c, hsa-mir-552, hsa-mir-494, hsa-mir-3148, hsa-mir-629, hsa-mir-339,
hsa-mir-638, hsa-mir-136, hsa-mir-571, hsa-mir-3151, hsa-mir-29c, hsa-mir-378d-1, hsa-mir-1297, hsa-mir-196a-2, hsa-mir-633, hsa-mir-329-2, hsa-mir-509-1, hsa-mir-766, hsa-mir-1-2, hsa-mir-508, hsa-mir-298, hsa-mir-647, hsa-mir-935, hsa-mir-519e, hsa-mir-1245b, hsa-mir-124-3, hsa-mir-7-3, hsa-mir-450a-2, hsa-mir-758, hsa-mir-146a, hsa-mir-520d,
hsa-mir-376c, hsa-mir-1302-1, hsa-mir-526b, hsa-mir-378a, hsa-mir-367, hsa-mir-506, hsa-mir-323b, hsa-mir-941-3, hsa-mir-619, hsa-mir-523, hsa-let-7e, hsa-mir-34c, hsa-mir-155, hsa-mir-1286, hsa-mir-378g, hsa-mir-103b-2, hsa-mir-1290, hsa-mir-320d-1, hsa-mir-100, hsa-mir-9-2, hsa-mir-524, hsa-mir-30d, hsa-mir-663a, hsa-mir-550b-1, hsa-mir-125b-1,
hsa-mir-193b, hsa-mir-328, hsa-mir-520c, hsa-let-7f-2, hsa-mir-521-1, hsa-mir-195, hsa-mir-550a-3, hsa-mir-485, hsa-mir-33b, hsa-mir-1302-4, hsa-mir-1229, hsa-mir-504, hsa-mir-101-2, hsa-mir-642a, hsa-mir-124-2, hsa-mir-518a-1, hsa-mir-154, hsa-mir-550b-2, hsa-mir-569, hsa-mir-424, hsa-mir-522, hsa-mir-215, hsa-mir-641, hsa-mir-384, hsa-mir-15a,
hsa-mir-658, hsa-mir-499a, hsa-mir-1915, hsa-mir-1180, hsa-mir-16-2, hsa-mir-221, hsa-mir-181d, hsa-mir-103a-2, hsa-mir-216b, hsa-mir-590, hsa-mir-661, hsa-mir-1305, hsa-mir-371a, hsa-mir-488, hsa-mir-96, hsa-mir-516a-1, hsa-mir-30e, hsa-let-7f-1

microRNA set: Pulmonary fibrosis
